Escherichia coli TW11681: curated Gene Ontology annotations
Source: UniProt-GOA
Evidence codes: EXP inferred from experiment; ISS sequence or structural similarity

3',3'-cyclic GMP-AMP synthase activity (molecular function, GO:0140701)
- dncV (Cyclic GMP-AMP synthase): enables, EXP PMID:36848932; enables, ISS
